Organism: Homo sapiens
Source: Enrichr library TargetScan microRNA 2017
Set type: predicted targets of a microRNA
Resource: http://www.targetscan.org/

Genes (599):
A4GALT, AAK1, ABCB8, ABHD8, ABLIM3, ACAP3, ACVRL1, ADAMTS5, ADARB1, ADARB2, ADCY1, ADCY9, ADCYAP1, ADM2, AGAP2, AGPAT4, AIFM2, AKAP12, AKAP17A, AKR1D1, AKT1S1, ALAD, ALDH5A1, ANGPTL4, ANKIB1,
ANKRD33B, ANKRD34A, AP1M1, APBA1, APLP2, AQP3, AQR, ARFGAP2, ARHGAP27, ARHGAP32, ARID1B, ARID3B, ARMC7, ARPC4, ATG9A, ATOH8, ATP2A3, ATP5MF, ATP5MF-PTCD1, ATXN2L, B4GALT5, BAZ1A, BCAR1, BEGAIN, BIRC5,
BMP8A, BRD9, BRINP2, BRSK1, C11orf16, C1QTNF7, C22orf23, C3orf62, C8orf44-SGK3, CACNA1A, CACNA1B, CACNA1H, CALM1, CAMK2N1, CAMKK1, CBFA2T3, CBLN1, CBX2, CBX4, CC2D1A, CCDC116, CCDC174, CCDC47, CCDC88B, CCDC9B,
CCR7, CD177, CD200, CD3E, CDC42BPB, CDH13, CDK19, CELF2, CELF3, CENPO, CEP44, CERS1, CFAP90, CGREF1, CHERP, CHL1, CHM, CHML, CHN2, CHST7, CHURC1, CIT, CLASP1, CLCN1, CLEC11A,
CLMN, CLSTN1, CLSTN2, CLYBL, CNGA2, CNTN2, COL23A1, COL26A1, COMMD5, CORO1C, CORO2B, COX6B2, CPNE8, CPSF6, CRACD, CRAMP1, CRBN, CREB5, CREG2, CRTC1, CSDC2, CSF3, CTC1, CTDP1, CTSH,
CYCSP5, CYP4A11, CYTH4, DAG1, DBNDD1, DBNL, DCAF7, DCC, DCUN1D2, DCUN1D5, DEPDC5, DGKQ, DHDDS, DHFR, DLC1, DLGAP2, DMTN, DNAJC18, DNAJC22, DNAJC5, DNAJC5B, DPT, DUSP18, DUXA, E2F2,
EBLN2, EDN2, ELAVL3, ELF4, EMC10, EML3, EML6, EMX1, ENDOD1, ENTPD3, ENTPD4, ENTPD7, ERGIC1, ERP29, ERVV-1, ERVV-2, EXOC2, EXOSC6, EYA4, FABP3, FAF2, FAM13A, FAM53A, FANCI, FBLIM1,
FCRLB, FLT4, FOXA3, FOXF1, FOXN2, FSTL3, FUCA2, GADD45B, GALNT10, GBP5, GDAP2, GEN1, GGT6, GHRL, GLCE, GM2A, GMNC, GNA13, GNAT1, GNB4, GPANK1, GPATCH3, GPER1, GPRIN1, GRB2,
GSK3B, GTF3C2, H2BW1, H6PD, HAS1, HAS3, HAUS6, HDAC6, HES2, HGSNAT, HIPK2, HIVEP3, HMG20B, HMGA1, HMGCR, HMX1, HNF1B, HOXB4, HOXC5, HS3ST2, IBA57, ICMT, IDS, IGF1R, IGF2,
IGF2BP2, IGFBP5, IL18BP, IL2RA, IL2RB, IL36G, IL6R, ILDR2, ING5, INPPL1, IQCE, IQSEC3, ISY1-RAB43, ISYNA1, ITPKB, ITPR1, KAT7, KBTBD6, KCMF1, KCNA1, KCNJ11, KCNK10, KCNN4, KCTD15, KDM4B,
KIAA0930, KIAA1549, KIF1A, KIR2DS2, KIR2DS4, KIR2DS5, KIR3DL2, KIR3DL3, KLF1, KLF12, KLF13, KLHL29, KLHL6, KLK12, KNDC1, KRI1, KRR1, KSR2, LAIR1, LAYN, LCOR, LDLRAD2, LDLRAD4, LFNG, LIAT1,
LILRB1, LIX1, LRCH4, LRTOMT, LSS, LTO1, LUZP1, LYPD5, MAB21L3, MAF1, MAML1, MAN1A2, MAP6, MAPT, MAST3, MAZ, MBD2, MBL2, MBTD1, MCC, MCTS1, MDC1, MECP2, MED9, MEN1,
MICAL3, MID1, MIEF1, MIEN1, MLH3, MLLT1, MMP11, MMP15, MN1, MNX1, MOAP1, MOB4, MS4A2, MSX2, MTHFR, MTSS1, MVK, MYT1, NAA10, NANOS1, NAP1L5, NAV3, NBPF3, NDUFA11, NELFCD,
NELL2, NEU4, NEUROD1, NFASC, NFAT5, NOTCH1, NR4A1, NRIP1, NRIP2, NSD2, NSFL1C, NT5C2, NTN1, NTSR1, NXN, NXPH3, OAF, OCLN, ONECUT1, OPCML, ORAI2, OSBP, OTOR, P2RX2, PABPC3,
PACSIN1, PAQR8, PATE4, PAX2, PAX3, PAX6, PCSK7, PDAP1, PDGFRB, PDLIM4, PDPR, PECAM1, PEX5, PGGHG, PGPEP1, PI15, PIK3R2, PIK3R3, PLEKHA2, PLEKHA5, PLEKHG2, PLEKHG4B, PLIN1, PLXNA1, PML,
PODXL, POLR3F, POTEM, PPARD, PPFIBP2, PPP1R12B, PPP1R16B, PPP6R1, PRDM12, PRDM15, PRDM16, PRKAA1, PRKCA, PRKCD, PROC, PRPF4, PRRX2, PRSS22, PSD, PSME3, PTBP3, PTCD1, PTCD3, PTCH2, PTGFRN,
PTPRT, PXN, RAB12, RAB15, RAB3D, RAB43, RAB5C, RAD52, RAD9A, RANBP2, RAP1GAP2, RAPGEF1, RAPH1, RASGEF1B, RASSF8, RBM43, RCAN1, RERE, RFX7, RLIM, RNF213, RNF222, RNFT2, RNLS, RPL22L1,
RPS23, RPS24, RPS6KA1, RPTOR, RS1, RTF1, RTKN2, RTL10, RTN4RL1, RWDD2B, S1PR5, SAMD4B, SAMD5, SCRT2, SEC14L2, SEC24C, SELENOI, SEPTIN9, SERPINB5, SERTM1, SEZ6L2, SF3B6, SGK3, SGSM2, SH3BP5,
SH3KBP1, SHC3, SHISA9, SHISAL1, SIRT5, SLC12A7, SLC19A1, SLC1A1, SLC25A21, SLC25A45, SLC30A3, SLC36A1, SLC39A8, SLC4A9, SLC50A1, SLC6A1, SLC7A14, SLC9A6, SNAI3, SNED1, SNX1, SNX29, SORBS3, SORT1, SOX1,
SOX13, SOX9, SPECC1, SPHK1, SPIN1, SPNS1, SPPL2B, SPRED2, SPTBN1, SRBD1, SRCIN1, SRGAP1, SRL, SRSF1, SRXN1, SSPN, ST8SIA2, STC1, STC2, STK40, STKLD1, STX3, SULT1A3, SULT1A4, SYDE1,
SYNDIG1, SYNPO2, SYT11, TADA2B, TAGLN2, TAOK2, TBC1D3, TBC1D3B, TBC1D3C, TBC1D3F, TBC1D3G, TBC1D3H, TBX21, TCF21, TCF3, TCP10L2, TENM1, TET3, TGM2, THSD4, TIPE1, TLR10, TMEM127, TMEM150C, TMEM184A,
TMEM229A, TMLHE, TMT1B, TNFAIP3, TNFSF12-TNFSF13, TNFSF13, TP53INP2, TPPP, TRAF3, TRDN, TREM1, TRIM25, TRIM65, TRUB2, TSN, TTLL11, TUBGCP3, TWIST2, TXNDC5, TYW5, UBE2J1, UBE3B, UBE3C, UBIAD1, UBL4A,
UHRF1, ULBP2, UROC1, USP13, USP46, USP6NL, UTRN, UVRAG, VAMP1, VGF, VGLL2, VPS37A, WDHD1, WDR7, WDR86, WIPI1, WNT6, WSCD1, WSCD2, XKR6, XPO4, XRCC3, YEATS2, YPEL2, YWHAG,
YY2, ZBTB45, ZBTB5, ZC4H2, ZCCHC24, ZDHHC1, ZDHHC3, ZFAND3, ZKSCAN1, ZKSCAN8, ZMAT4, ZNF146, ZNF236, ZNF503, ZNF555, ZNF578, ZNF605, ZNF618, ZNF710, ZNF714, ZNF785, ZNF821, ZNRF2, ZSCAN25

Set: hsa-miR-3677-3p
